Transcription factor: PRDM4 (PR/SET domain 4)
Species: Homo sapiens
Database: ChEA3 tissue library, fibroblast
Content: genes co-expressed with the factor in samples of this tissue

Co-expressed genes (300):
AC087499.9, PLAC1, RP11-493G17.4, RP11-359M6.2, ASNSP4, USP32, SNX12, SLC36A1, UBE2Q1, FOXJ3, NFRKB, POFUT1, HSPE1P16, ATP8B3, RP5-849H19.2, UBE2Q2P4Y, UBE2Q2P5Y, RP4-566D2.1, OSBP, AFF4, MTND5P6, LLPHP1, ARHGAP11A, UBE3C, RP11-649E7.8,
TNPO2, GNB1, SMCR8, ZNF300, RP11-403N16.5, GPSM2, OCRL, RP5-1041C10.3, COPA, WDR82, AC073410.1, SCAPER, RP4-657E11.10, MTCYBP19, NOP56P2, JOSD1, MTND3P25, IP6K1, TFDP1, AP2B1, IPO4, PIP5K1A, MFN2, FAM168B, SLC25A15,
STRADA, ZZEF1, GBF1, RP11-586D5.3, UBQLN1, C1orf162, BLTP2, DENND5A, ABHD2, TRIP12, RAB11FIP5, AC098614.1, TAS2R43, DLST, ARHGAP21, ARHGAP35, MPND, KIRREL1, ZNF655, PICALM, HMGN3P1, EEF1A1P41, RP11-673D15.8, ATXN1L, SIN3A,
JAK2, ACTR2, MPRIP, ZFP91, PIP4K2B, XPO6, CCDC6, LARP1, FAM53C, MED13L, SCRN1, FXR2, MECP2, UBE2Z, PPP6R1, RP11-290L7.3, EIF4H, MAP4K4, AC007790.4, STAT5A, ERC1, SEC61A1, AGTR1, FAM20B, TBC1D9,
EGFR, SENP1, MYOF, GNAS, CDC42BPB, GPR107, HMGB3P20, C3AR1, NOTCH2, GDI1, ZNF664, MAP4, RP11-211A18.2, RP3-403A15.5, AC005480.1, SH3BP5L, TIPIN, USP24, AC024060.1, GTF2A1, PATL1, SH3YL1, MAPK1, ST7L, RAB11FIP2,
HTT, SPIRE1, ADD1, EXOC7, KDM2A, DGKH, CERK, AP1G1, SETD7, RNF40, ATXN7L3, ENKUR, ATP2C1, PRPF8, WNK1, RGP1, ATF4, ERGIC1, SIK3, AKT1, BRD2, CHST3, SNX19, LRRC59, WDFY3,
ZNF777, TAOK2, SLC35E1, SLC4A2, ATRN, SUPT6H, YWHAG, AMD1P2, PAFAH1B1, TRAM2, NUP98, SUPT5H, KHNYN, PPP1R18, WDR26, ANXA6, CDYL, MEF2D, ZHX3, ZNF592, DYNC1H1, PI4KA, ARHGAP23, RP11-24B13.2, MAPK3,
RALGAPB, HDLBP, RC3H2, PEX5, DCAF1, DCTN5, MSN, NOMO1, BIVM-ERCC5, TBC1D10B, MMP14, NIBAN2, TRAPPC10, SMURF1, CEP164P1, CLTC, DNAJB2, MEPCE, MAPKAPK2, TATDN2, PITPNA, CIC, PIAS3, TSSK5P, TMEM131,
HIVEP2, RPS4XP23, BTBD1, CYCSP11, ABR, YKT6, RTL6, CERKL, HIRA, FOXK2, CEP170, SBF1, ZMYND11, SH3GL1, BNIP3P27, ZDHHC5, SENP3, CMTR1, IQGAP1, GSK3A, SMG5, AMOTL1, XPO7, ELK1, SPECC1L,
SF1, AC079248.1, PDPK1, ITGA5, SEC16A, PPARD, UBA1, RAB35, ARCN1, ZSWIM8, EIF2B5, CIZ1, EIF4G1, SYNRG, PRKACA, ZMIZ1, UBQLN4, PPP1R9B, TSPYL4, PHC2, AC009977.1, MTMR3, ATP2A2, YAP1, TOM1L2,
BAG3, RBFOX2, RABL6, ZBTB4, ZFTA, SEC24C, ARHGDIA, SLC41A1, OXSR1, ETS1, CNOT1, CPSF7, ARHGAP29, MTPN, NCS1, SPAG9, UBP1, TASOR2, SRPRA, MAST2, MYO1B, GNS, DCBLD1, NFE2L1, APLP2,
SAMD4B, NUS1, BCL2L2, RPL29P33, FURIN, CHTF8, CLPTM1, AC013262.1, GLYR1, NPLOC4, GHR, ANKRD52, EMP1, RP11-849F2.10, FAM120A, MYO9B, ZBTB7B, TEAD1, GNA11, ESYT2, PRRC2A, FBRS, DVL3, RP4-604A21.1, PACS1
